trichohepatoenteric syndrome 1
Homo sapiens, Rat Genome Database disease ontology annotations

A trichohepatoenteric syndrome that has material basis in homozygous or compound heterozygous mutation in the TTC37 gene on chromosome 5q15.

Identifier: DOID:0111415
Synonyms: SKIC3-RELATED CONDITION; THES1; TTC37-RELATED DISORDERS
Parent terms: is a trichohepatoenteric syndrome
Evidence codes: IAGP association of genotype and phenotype

Genes annotated directly (2):
- AGK (acylglycerol kinase): IAGP from ClinVar PMID:22284826
- SKIC3 (SKI3 subunit of superkiller complex): IAGP from ClinVar; IAGP from OMIM; IAGP from ClinVar PMID:16199547; 4 more
